Organism: Drosophila melanogaster
Source: Alliance of Genome Resources disease annotations
Evidence codes: IEA electronic annotation

Associated genes (1):
- ftz-f1 (ftz transcription factor 1): implicated via orthology, IEA based on NR5A1 (Hsa)

Disease: primary ovarian insufficiency 7
A primary ovarian insufficiency that has material basis in heterozygous mutation in the NR5A1 gene on chromosome 9q33.
Identifier: DOID:0080864
Synonyms: POF7; premature ovarian failure 7
Parent terms: is a autosomal dominant disease; is a primary ovarian insufficiency
